BMS-561392
Homo sapiens, Probes & Drugs

Targets (10):
- ADAM10 (ADAM metallopeptidase domain 10): biochemical pActivity 6.32
- ADAM17 (ADAM metallopeptidase domain 17): inhibitor; biochemical pActivity 8.7
- MMP1 (matrix metallopeptidase 1): biochemical pActivity 6.37
- MMP13 (matrix metallopeptidase 13): biochemical pActivity 6.34
- MMP14 (matrix metallopeptidase 14): biochemical pActivity 6.3
- MMP2 (matrix metallopeptidase 2): biochemical pActivity 6.32
- MMP3 (matrix metallopeptidase 3): biochemical pActivity 6.54
- MMP7 (matrix metallopeptidase 7): biochemical pActivity 6.33
- MMP8 (matrix metallopeptidase 8): biochemical pActivity 6.52
- MMP9 (matrix metallopeptidase 9): biochemical pActivity 6.41
